abnormal interstitial cell of cajal morphology
Mus musculus (genes given as human orthologs), Harmonizome dataset MPO Gene-Phenotype Associations

any structural anomaly in the type of cell found in the gastrointestinal tract and serving as a pacemaker that triggers gut contraction; ICCs mediate inputs from the enteric nervous system to smooth muscle cells and are thought to be the cells from which gastrointestinal stromal tumours (GISTs) arise; abnormalities in the ICC network can cause chronic intestinal pseudo-obstruction (Mammalian Phenotype Ontology, MP_0009536)

Link: http://www.informatics.jax.org/searches/Phat.cgi?id=MP:0009536
Set type: phenotype
Association: gene-phenotype associations from phenotyping studies of knockout mice
Measurement: association by various assays depending on phenotype

Genes (1):
- KIT (KIT proto-oncogene, receptor tyrosine kinase)
